negative regulation of endoplasmic reticulum stress-induced intrinsic apoptotic signaling pathway
Sus scrofa, Gene Ontology annotations

Any process that stops, prevents or reduces the frequency, rate or extent of an endoplasmic reticulum stress-induced intrinsic apoptotic signaling pathway.

Identifier: GO:1902236
Synonyms: down regulation of apoptosis in response to ER stress; down regulation of apoptosis triggered by ER stress; down regulation of endoplasmic reticulum stress-induced apoptosis; down regulation of ER stress-induced apoptosis; down regulation of intrinsic apoptotic signaling pathway in response to endoplasmic reticulum stress; down regulation of intrinsic apoptotic signaling pathway induced by endoplasmic reticulum stress
Parent terms: is a regulation of endoplasmic reticulum stress-induced intrinsic apoptotic signaling pathway; is a negative regulation of response to endoplasmic reticulum stress; is a negative regulation of intrinsic apoptotic signaling pathway
Regulates: negatively regulates intrinsic apoptotic signaling pathway in response to endoplasmic reticulum stress
Aspect: biological process
Evidence codes: IBA biological aspect of ancestor; IEA electronic annotation; ISS sequence or structural similarity

Genes annotated directly (2):
- BCL2L1 (BCL2 like 1): involved in, ISS
- HERPUD1 (homocysteine inducible ER protein with ubiquitin like domain 1): involved in, IBA; IEA

Genes annotated directly: involved in, IEA (7):
- CREB3 (cAMP responsive element binding protein 3)
- LRRK2 (leucine rich repeat kinase 2)
- PTPN1 (protein tyrosine phosphatase non-receptor type 1)
- SELENOS (selenoprotein S)
- SYVN1 (synoviolin 1)
- TMBIM6 (transmembrane BAX inhibitor motif containing 6)
- XBP1 (X-box binding protein 1)
